GO term: polyubiquitin modification-dependent protein binding
Species: Nakaseomyces glabratus CBS 138
Database: Gene Ontology annotations
Description: Binding to a protein upon poly-ubiquitination of the target protein.
Identifier: GO:0031593
Parent terms: is a modification-dependent protein binding
Child terms with annotated genes: K48-linked polyubiquitin modification-dependent protein binding (1)
Aspect: molecular function
Evidence codes: IEA electronic annotation

Genes annotated directly (1):
- CAGL0L00363g: enables, IEA

Further genes annotated to more specific terms (1):
CAGL0I06787g
